Organism: Caenorhabditis elegans
Source: WormEnrichr library Anatomic Associations WormBase 2018
Set type: genes associated with an anatomical structure

Genes (29):
- mab-3 (Protein male abnormal 3)
- bbs-5 (BBSome complex member bbs-5)
- osm-9 (Ion transport domain-containing protein)
- arl-6 (ADP-ribosylation factor-like protein 6)
- klp-6 (Kinesin-like protein)
- che-2 (WD_REPEATS_REGION domain-containing protein)
- pkd-2 (Polycystin-2)
- stam-1 (Signal transducing adapter molecule 1)
- ins-2 (putative insulin-like peptide beta-type 2)
- atp-2 (ATP synthase subunit beta, mitochondrial)
- ten-1 (EGF-like domain-containing protein;Teneurin-1;Tox-GHH domain-containing protein)
- ida-1 (Receptor-type tyrosine-protein phosphatase-like ida-1)
- mab-20 (Semaphorin-2A)
- cwp-5 (Coexpressed With Polycystins)
- osm-12 (BBSome complex member bbs-7)
- bbs-1 (BBSome complex member BBS1)
- nphp-1 (Nephrocystin-1-like protein)
- eat-20 (Abnormal pharyngeal pumping eat-20)
- unc-130 (Forkhead box protein unc-130)
- bbs-8 (Tetratricopeptide repeat protein 8)
- ldb-1 (LIM domain-binding protein 1;LIM interaction domain-containing protein)
- sop-3 (Mediator complex subunit 1;Mediator of RNA polymerase II transcription subunit 1.1)
- bbs-2 (BBSome complex member bbs-2)
- nphp-4 (uncharacterized protein)
- arl-13 (ADP-ribosylation factor-like protein 13B)
- che-13 (Intraflagellar transport protein che-13)
- mec-6 (Mechanosensory abnormality protein 6)
- osm-5 (Intraflagellar transport protein 88 homolog)
- lov-1 (Location of vulva defective 1)

Gene set: R9BR(WBbt:0003966)
